Organism: Homo sapiens
Source: Harmonizome dataset WikiPathways Pathways 2014
Set type: pathway

Genes (18):
G6PD, GSR, PAPSS1, PAPSS2, SLX1A-SULT1A3, SULT1A1, SULT1A2, SULT1A3, SULT1A4, SULT1B1, SULT1C2, SULT1C3, SULT1C4, SULT1E1, SULT2A1, SULT2B1, SULT4A1, SULT6B1

Set: Sulfation Biotransformation Reaction(Homo sapiens)
Link: http://www.wikipathways.org/instance/WP692_r69031
